Usher syndrome type 1C
Danio rerio, Alliance of Genome Resources disease annotations

An Usher syndrome type 1 that has material basis in homozygous or compound heterozygous mutation in the USH1C gene on chromosome 11p15.

Identifier: DOID:0110830
Synonyms: USH1C; Usher syndrome, Acadian variety; Usher syndrome type I Acadian variety; Usher syndrome type IC
Parent terms: is a Usher syndrome type 1
Evidence codes: IEA electronic annotation

Associated genes (1):
- ush1c (Usher syndrome 1C): implicated via orthology, IEA based on USH1C (Hsa), Ush1c (Mmu)
